MP_SUBCUTANEOUS_HEMORRHAGE
Mus musculus, MSigDB 2026.2.Mm, Mammalian Phenotype Ontology

bleeding below the skin

Exact source: MP:0031152

Members (10):
- Arhgap31 (Rho GTPase activating protein 31)
- F13a1 (coagulation factor XIII, A1 subunit)
- F2 (coagulation factor II)
- Fga (fibrinogen alpha chain)
- Fras1 (Fraser extracellular matrix complex subunit 1)
- Itga2b (integrin alpha 2b)
- Lztr1 (leucine-zipper-like transcriptional regulator, 1)
- Plxnd1 (plexin D1)
- Vkorc1 (vitamin K epoxide reductase complex, subunit 1)
- Zfp36l2 (zinc finger protein 36, C3H type-like 2)
